# GOBP_PROTEIN_LOCALIZATION_TO_BICELLULAR_TIGHT_JUNCTION

Organism: Homo sapiens
Source: MSigDB 2026.2.Hs, GO biological process

protein localization to bicellular tight junction

Members (5):
ACTG1, CDH5, F11R, FLNA, TJP1

Exact source: GO:1902396
